Disease: arterial calcification of infancy
Species: Homo sapiens
Database: Alliance of Genome Resources disease annotations
Description: A vascular disease that is characterized by generalized calcification of the arterial internal elastic lamina, leading to rupture of the lamina and occlusive changes in the tunica intima with stenosis and decreased elasticity of the vessel wall.
Identifier: DOID:0050644
Synonyms: GACI; generalized arterial calcification in infancy; generalized arterial calcification, of infancy; idiopathic infantile arterial calcification; IIAC; infantile arteriosclerosis
Parent terms: is a artery disease; is a Vascular Calcification
Evidence codes: IAGP association of genotype and phenotype; IEA electronic annotation

Associated genes (2):
- ABCC6 (ATP binding cassette subfamily C member 6): implicated via orthology, IEA based on abcc6a (Dre) | implicated, IAGP
- ENPP1 (ectonucleotide pyrophosphatase/phosphodiesterase 1): implicated via orthology, IEA based on Enpp1 (Mmu), enpp1 (Dre) | implicated, IAGP PMID:20016754; IAGP PMID:15940697; IAGP PMID:12881724; 1 more
